regulation of ketone metabolic process
Drosophila melanogaster, Gene Ontology annotations

Any process that modulates the chemical reactions and pathways involving any of a class of organic compounds that contain the carbonyl group, CO, and in which the carbonyl group is bonded only to carbon atoms. The general formula for a ketone is RCOR, where R and R are alkyl or aryl groups.

Identifier: GO:0010565
Parent terms: is a regulation of metabolic process
Regulates: regulates ketone metabolic process
Child terms with annotated genes: regulation of ecdysteroid metabolic process (7); regulation of ketone biosynthetic process (9); regulation of fatty acid metabolic process (8)
Aspect: biological process
Evidence codes: IMP mutant phenotype

Genes annotated directly (1):
- Lpin (Lipin): involved in, IMP PMID:21300783

Further genes annotated to more specific terms (17):
- CG15035 (uncharacterized protein)
- fig (fos intronic gene)
- CG12091 (uncharacterized protein)
- fh (frataxin)
- Pdk (Pyruvate dehydrogenase kinase)
- Sirt4 (Sirtuin 4)
- adp (adipose)
- Fdx2 (Ferredoxin 2)
- CG3626 (uncharacterized protein)
- CG42233 (uncharacterized protein)
- Ptth (Prothoracicotropic hormone)
- ouib (ouija board)
- Pdp (Pyruvate dehydrogenase phosphatase)
- eIF4EHP (eukaryotic translation initiation factor 4E homologous protein)
- Fdx1 (Ferredoxin 1)
- Eip75B (Ecdysone-induced protein 75B)
- CG3589 (uncharacterized protein)
